# gluconate transmembrane transporter activity

Organism: Escherichia coli K-12
Source: Gene Ontology annotations
Aspect: molecular function
Evidence codes: EXP inferred from experiment; IBA biological aspect of ancestor; IDA direct assay; IEA electronic annotation; IMP mutant phenotype

Enables the transfer of gluconate from one side of a membrane to the other. Gluconate is the aldonic acid derived from glucose.

Genes annotated directly (7):
- dsdX (D-serine transporter): enables, IEA; IBA
- gntP (fructuronate transporter): enables, IDA PMID:8550444; IEA; IBA
- gntT (high-affinity gluconate transporter): enables, IMP PMID:9358057; IEA; IBA
- gntU (low-affinity gluconate transporter): enables, EXP PMID:8655507; IEA; IBA
- idnT (L-idonate/5-ketogluconate/gluconate transporter): enables, IMP PMID:9119199; IEA; IBA
- ygbN (putative transporter YgbN): enables, IEA
- yjhF (putative transporter YjhF): enables, IEA; IBA

Identifier: GO:0015128
Parent terms: is a carbohydrate transmembrane transporter activity; is a aldonate transmembrane transporter activity
